Organism: Homo sapiens
Source: Probes & Drugs

Targets (4):
- PARP2 (poly(ADP-ribose) polymerase 2): biochemical pActivity 5.86
- CYP2D6 (cytochrome P450 family 2 subfamily D member 6 (gene/pseudogene)): biochemical pActivity 5.02
- PARP1 (poly(ADP-ribose) polymerase 1): inhibitor; biochemical pActivity 8.05; cellular pActivity 7.4
- CYP2B6 (cytochrome P450 family 2 subfamily B member 6): biochemical pActivity 5.09

Compound: NMS-P118
